Organism: Homo sapiens
Source: ChEA3 tissue library, lymphatic
Content: genes co-expressed with the factor in samples of this tissue

Co-expressed genes (300):
ZFP14, TLR7, ZNF594, CNTRL, ZNF737, OGA, PARP15, BANK1, RUNDC1, DEPDC5, CTC-281F24.3, CDK13, ZNF793, BOD1L1, UGT8, HLA-DQA1, MS4A1, MARCHF1, ZNF780B, TUT4, FCHSD2, CD180, PCF11, TTC21A, ARID1B,
TLR6, TLR10, LPAR5, BCL11A, ZSCAN29, MED26, RPL32P3, ZNF506, BCAS4, ZNF226, GRK3, ZMYM6, IKZF3, PLEKHF2, TRIM38, IFNLR1, SP140, RESF1, NGLY1, CTD-2245F17.3, ZNF606, AMPD3, ZNF107, METTL21A, PPM1K,
TCEANC, ITSN2, SLC2A11, AMN1, TMEM268, FNBP4, ZNF814, STX7, IL24, ZFC3H1, BLK, TNRC6A, ESR2, RBAK, RP11-564A8.8, BTLA, STK17A, LRRC18, ASB14, SHISAL2A, BCL2, ATP2B1, FBXO11, MS4A14, FCRL1,
PRKCB, ZNF397, CBFA2T3, STRBP, BTBD6P1, GOLGA2P5, MPV17L, ZNF721, BBIP1, CTB-133G6.1, PDE7A, ZNF493, ZNF440, UPF2, ZNF136, PRCD, SECISBP2, QRSL1, ANKHD1, COA1, AIM2, YES1P1, PAX5, ARL11, ZNF101,
CATSPER2, ZNF791, TMEM154, YWHAQP5, HLA-DMB, RALGPS2, TNRC6B, PNISR, XKR9, ZNF418, CHD2, TMEM131L, ATP6V0A2, RABEP1, FAM221A, AC074141.3, RBM26, TNFRSF13C, RP11-386I23.1, PRKD2, SNX29P1, ZNF585B, GAPT, MARF1, WDFY4,
EFCAB13, PRAG1, ZSCAN30, ZC3H8, DBNL, GRAPL, CWF19L2, C15orf40, UTP6, SMG1, TCOF1, ACBD7, AC008686.1, TCEANC2, ACSF3, KCNH8, MAPKAPK5, RNFT2, HNRNPA1P49, RSBN1L, DOCK11, SMC6, ZNF587P1, TXLNB, PHACTR1,
ARHGAP24, ZNF546, ZNF141, HVCN1, TAF8, ZBED5, TLK1, ZNF860, GGA2, RP5-1049G16.4, CD19, MYCBP2, LYRM7, POU2F2, CNR2, NEMF, TFAP4, SLC12A3, HLA-DOA, TAF4B, TRIM72, SLC35E3, BLOC1S6, WDR17, ZNF445,
CEACAM22P, PTPN2P1, ARRDC5, ADAM28, MDM4, ANKRD13A, E2F5, AFF3, ZNF826P, C12orf42, PTPRO, ST6GAL1, C12orf76, CD37, RSKR, HLA-DQB1, SLC13A4, ZNF681, FCMR, RBM33, ZNF700, ZNF844, SETX, TMEM131, SH2D3A,
COL19A1, UNK, CHD7, TFEB, RP11-33O4.2, RCSD1, BEND5, ITPR1, CD22, EP400P1, KLF8, SP140L, ZNF320, LRRC37A4P, MIOS, ZNF708, RBBP6, HERC4, C2CD5, ZNF135, BLNK, SP100, SCAND2P, LRCH3, CA6,
ARID1A, POU2F1, ZNF789, ORC4, ZNF430, ZC3H12D, KLHL33, TLE3, ICOSLG, CFAP418, AC109486.1, DENND5B, PDE6B, MICAL3, NCOA3, ZNF490, CEPT1, FGD2, VAV1, ZNF738, SAG, SLC6A16, KRABD5, USP6NL, CYB5R4,
LTO1, ILDR1, AP003068.18, RPL9P33, VHL, ZNF253, CCDC18, BTK, KDM4B, SIDT1, SDK2, NCKAP1L, SEL1L3, CREBBP, FBXW7, ZNF559, CYBB, CD79A, SYK, LRCH1, CECR2, ZBTB25, TRIM4, FMNL3, ATP2A3,
FAM177B, MTCO1P25, HSF5, ING1, AP000769.1, POU2AF1, SLC15A2, NANOG, ZNF182, DMTF1, NCF1B, TASL, GM2A, NPM1P25, ATP9B, CHMP7, ANKLE2, WNT2B, AFTPH, RP11-307A17.2, ZFP82, STAR, HPS4, HLA-DPB1, RP11-274B21.1

Transcription factor: ZNF439 (zinc finger protein 439)
